regulation of cholesterol biosynthetic process
Macaca mulatta, Gene Ontology annotations

Any process that modulates the frequency, rate or extent of the chemical reactions and pathways resulting in the formation of cholesterol.

Identifier: GO:0045540
Synonyms: regulation of cholesterol anabolism; regulation of cholesterol biosynthesis; regulation of cholesterol formation; regulation of cholesterol synthesis
Parent terms: is a regulation of cholesterol metabolic process; is a regulation of sterol biosynthetic process; is a regulation of alcohol biosynthetic process
Regulates: regulates cholesterol biosynthetic process
Child terms with annotated genes: negative regulation of cholesterol biosynthetic process (6); positive regulation of cholesterol biosynthetic process (10)
Aspect: biological process
Evidence codes: IEA electronic annotation

Genes annotated directly: involved in, IEA (4):
AQP8 ERLIN1 GPR146 LPCAT3

Further genes annotated to more specific terms (15):
ABCG1 ABCG4 APOE ERLIN2 FGF1 GNAI1 INSIG1 MAPK1 MARCHF6 PAQR3 PLPBP PRKACA SCAP SREBF1 SREBF2
